Organism: Homo sapiens
Source: GenCC gene-disease validity submissions

Genes (1):
- CYP7A1 (cytochrome P450 family 7 subfamily A member 1): supportive (semidominant, Orphanet) PMID:12093894

Disease: hypercholesterolemia due to cholesterol 7alpha-hydroxylase deficiency
Identifier: MONDO:0016203
